microRNA set: regulation of transcription involved in cell fate commitment
Species: Homo sapiens
Database: miEAA, miRPathDB GO Biological process mature

microRNAs (5):
- hsa-miR-128-1-5p
- hsa-miR-1185-2-3p
- hsa-let-7f-2-3p
- hsa-miR-1185-1-3p
- hsa-miR-128-2-5p
